Organism: Caenorhabditis elegans
Source: Alliance of Genome Resources disease annotations
Evidence codes: IEA electronic annotation

Associated genes (1):
- mdf-1 (uncharacterized protein): implicated via orthology, IEA based on MAD1L1 (Hsa)

Disease: mosaic variegated aneuploidy syndrome 7 with inflammation and tumor predisposition
A mosaic variegated aneuploidy syndrome that is characterized by increased susceptibility to benign and malignant neoplasms beginning in early childhood that has material basis in compound heterozygous mutation in the MAD1L1 gene on chromosome 7p22.
Identifier: DOID:0060982
Synonyms: mosaic variegated aneuploidy syndrome 7; MVA7
Parent terms: is a mosaic variegated aneuploidy syndrome; is a Tumor Predisposition Syndrome
